Cell type: Fibroblasts, Kidney
Species: Homo sapiens
Database: singleCellBase
Subtypes: Fibroblast
Papers: Spatiotemporal immune zonation of the Human kidney | Single-cell transcriptomes from Human kidneys reveal the cellular identity of renal tumors | Single cell transcriptomics identifies focal segmental glomerulosclerosis remission endothelial biomarker | Single-cell analysis reveals immune landscape in kidneys of patients with chronic transplant rejection
Tissue: Kidney

Markers, PMID 31604275 (3):
COL1A1 COL1A2 COL3A1

Markers, PMID 30093597 (3):
- EMILIN1 (elastin microfibril interfacer 1)
- MMP2 (matrix metallopeptidase 2)
- SFRP2 (secreted frizzled related protein 2)

Markers, PMID 32107344 (3):
- COL1A2 (collagen type I alpha 2 chain)
- LMNB1 (lamin B1)
- SLC25A19 (solute carrier family 25 member 19)

Markers, PMID 32754283 (1):
COL3A1

Markers, PMID 32754283 (1):
- COL3A1 (collagen type III alpha 1 chain)
